# larval posterior commissure

Organism: Drosophila melanogaster
Source: FlyBase phenotype annotations (phenotypic class, or the anatomical structure affected)

Most posterior of the two main commissures found in each neuromere (absent from A9) of the larval ventral nerve cord and gnathal ganglion (Landgraf et al., 2003; Birkholz et al., 2015; Rickert et al., 2018). In some segments, at some stages these can be further divided into multiple components along the dorsal-ventral axis (Truman et al., 2004; Birkholz et al., 2015; Hartenstein et al., 2018).

Genes whose perturbation gives this phenotype (23):
- Abl (Abl tyrosine kinase): Abl<4> PMID:18948420
- beta-Spec (beta Spectrin): β-Spec<em6> PMID:17121810
- cas (castor): cas<78> PMID:1339340; cas<39> PMID:1339340; cas<24> PMID:1339340
- comm (commissureless): comm<1> PMID:12165468
- elav (embryonic lethal abnormal vision): elav<E476> PMID:17049509; elav<5> PMID:17049509
- en (engrailed): en<54> PMID:17126316
- fra (frazzled): fra<3> PMID:23283343; fra<Z965> PMID:18948420
- gsb (gooseberry): gsb<01155> PMID:9247329; gsb<525> PMID:8461134; gsb<525> PMID:9247329
- hth (homothorax): hth<Meis1-P2> PMID:9463350
- mid (midline): mid<1> (embryonic stage) PMID:19451216
- nerfin-1 (nervous fingers 1): nerfin-1<54> PMID:15617679
- oc (ocelliless): oc<unspecified> PMID:9895324; oc<9> PMID:1997208
- pros (prospero): pros<139> PMID:7680635; pros<S8> PMID:11262236; pros<m44> PMID:7680635; 2 more
- ptc (patched): ptc<unspecified> PMID:15754211
- rho (rhomboid): rho<7M43> PMID:1997208
- robo1 (roundabout 1): robo1<4> PMID:10892742
- S (Star): S<1> PMID:1997208
- sli (slit): sli<2> PMID:11404414; sli<2> PMID:1997208; sli<GA945> PMID:11404414
- SoxN (SoxNeuro): SoxN<GA1192> PMID:16979619
- spdo (sanpodo): spdo<K433> PMID:9550717; spdo<C55> PMID:9550717; spdo<G104> PMID:9550717
- spi (spitz): spi<IDB7> PMID:1644292; spi<1> PMID:1997208; spi<GR883> PMID:1644292
- Src64B (Src oncogene at 64B): Src64B<KR.hs.2sev> (heat sensitive) PMID:8378088
- vvl (ventral veins lacking): vvl<Zm> PMID:9735360

Further genes annotated to more specific terms (1):
pnt

Identifier: FBbt:00001120
Synonyms: embryonic/larval posterior commissure
Parent terms: is a symmetrical commissure; part of larval central nervous system
Child terms with annotated genes: larval abdominal posterior commissure (1)
